GO term: exonucleolytic trimming to generate mature 3'-end of 5.8S rRNA from tricistronic rRNA transcript (SSU-rRNA, 5.8S rRNA, LSU-rRNA)
Species: Canis lupus familiaris
Database: Gene Ontology annotations
Description: Exonucleolytic digestion of a pre-rRNA molecule to generate the mature 3'-end of a 5.8S rRNA molecule derived from an originally tricistronic pre-rRNA transcript that contained the Small Subunit (SSU) rRNA, the 5.8S rRNA, and the Large Subunit (LSU) rRNA in that order from 5' to 3' along the primary transcript.
Identifier: GO:0000467
Parent terms: is a rRNA 3'-end processing; part of maturation of 5.8S rRNA from tricistronic rRNA transcript (SSU-rRNA, 5.8S rRNA, LSU-rRNA)
Aspect: biological process
Evidence codes: IBA biological aspect of ancestor; IEA electronic annotation

Genes annotated directly (9):
- EXOSC9 (exosome component 9): involved in, IBA; IEA
- EXOSC7 (exosome component 7): involved in, IBA; IEA
- EXOSC10 (exosome component 10): involved in, IEA; IBA
- EXOSC8 (exosome component 8): involved in, IEA
- ERI1 (exoribonuclease 1): involved in, IBA
- ERI2 (ERI1 exoribonuclease family member 2): involved in, IBA
- EXOSC2 (exosome component 2): involved in, IBA; IEA
- EXOSC1 (exosome component 1): involved in, IBA
- EXOSC3 (exosome component 3): involved in, IEA
